Organism: Bos taurus
Source: Gene Ontology annotations
Aspect: biological process
Evidence codes: IEA electronic annotation; ISS sequence or structural similarity

Genes annotated directly (3):
- YWHAZ (tyrosine 3-monooxygenase/tryptophan 5-monooxygenase activation protein zeta): involved in, IEA
- BLOC1S6 (biogenesis of lysosomal organelles complex 1 subunit 6): involved in, IEA
- RAB3A (RAB3A, member RAS oncogene family): involved in, ISS

Further genes annotated to more specific terms (2):
GAA, ODAD4

GO term: respiratory system process
A process carried out by the organs or tissues of the respiratory system. The respiratory system is an organ system responsible for respiratory gaseous exchange.
Identifier: GO:0003016
Synonyms: respiratory gaseous exchange
Parent terms: is a system process; part of respiratory gaseous exchange by respiratory system
Child terms with annotated genes: diaphragm contraction (1); mucociliary clearance (1)
